# increased lung carcinoma incidence

Organism: Mus musculus
Source: Mouse Genome Informatics, Mammalian Phenotype annotations of single-gene genotypes

greater than the expected number of a malignant neoplasm of the lung, arising from epithelial cells, usually glandular or squamous, occurring in a specific population in a given time period

Genes whose perturbation gives this phenotype (19):
- Cdkn2a (cyclin dependent kinase inhibitor 2A): Cdkn2a<tm1Nesh>/Cdkn2a<tm1Nesh> PMID:14724566
- Cdkn1a (cyclin dependent kinase inhibitor 1A): Cdkn1a<tm1Tyj>/Cdkn1a<tm1Tyj> PMID:11507077
- Ndrg2 (N-myc downstream regulated gene 2): Ndrg2<tm1Kmori>/Ndrg2<tm1Kmori> PMID:24569712; Ndrg2<tm1Kmori>/Ndrg2<+> PMID:24569712
- Dkc1 (dyskeratosis congenita 1, dyskerin): Dkc1<tm1Ppp>/Y PMID:12522253
- Becn1 (beclin 1, autophagy related): Becn1<tm1Blev>/Becn1<+> PMID:14638851
- Btg3 (BTG anti-proliferation factor 3): Btg3<tm1Tya>/Btg3<tm1Tya> PMID:19068083
- Fdxr (ferredoxin reductase): Fdxr<tm1Xch>/Fdxr<+> PMID:28747430
- Lpo (lactoperoxidase): Lpo<em1Zlu>/Lpo<em1Zlu> PMID:34127712
- F3 (coagulation factor III, tissue factor): F3<tm1(F3)Lasn>/F3<tm1(F3)Lasn> PMID:18005233
- Atad5 (ATPase family, AAA domain containing 5): Atad5<Gt(RRF055)Byg>/Atad5<+> PMID:21901109
- Mlh1 (mutL homolog 1): Mlh1<tm1Rak>/Mlh1<+> PMID:10096563
- Ogg1 (8-oxoguanine DNA-glycosylase 1): Ogg1<tm1Yun>/Ogg1<tm1Yun> PMID:12615700
- Il12rb2 (interleukin 12 receptor, beta 2): Il12rb2<tm1Jm>/Il12rb2<tm1Jm> PMID:16081683
- Bap1 (Brca1 associated protein 1): Bap1<em1Test>/Bap1<+> PMID:26896281; Bap1<em2Test>/Bap1<+> PMID:26896281; Bap1<em3Test>/Bap1<+> PMID:26896281
- Aurka (aurora kinase A): Aurka<Gt(XQ0149)Wtsi>/Aurka<+> PMID:18801727
- Cbx7 (chromobox 7): Cbx7<tm1Afus>/Cbx7<tm1Afus> PMID:22214847
- S100a4 (S100 calcium binding protein A4): S100a4<tm1Amba>/S100a4<tm1Amba> PMID:15116098
- Ranbp2 (RAN binding protein 2): Ranbp2<tm1Jvd>/Ranbp2<tm1.1Jvd> PMID:18394993; Ranbp2<tm1Jvd>/Ranbp2<tm1Jvd> PMID:18394993
- Plk1 (polo like kinase 1): Plk1<Gt(RRR358)Byg>/Plk1<+> PMID:18794363

Further genes annotated to more specific terms (52):
Dok3, Nf2, Sptbn1, Nudt1, Hck, Prdx1, Dna2, Abraxas1, Tnk1, Abraxas2, Men1, Kras, Trp73, Tpx2, Srpx, Nf1, Gpx7, Cdkn1b, Mad1l1, Mcm4, Smg1, Mad2l1, Scrib, Rint1, Robo1,
Bin3, Rassf5, Dnai7, Trim62, Trp53, Eaf2, Pold1, Prdm2, Hic1, Tgfbi, Ppp2r1a, Lmo7, Ifng, Fen1, Dok2, Pcbp4, Nbn, Cdkn2c, Xpc, Lzts1, Bub1b, Prf1, E2f1, Plk3, Xpa,
Dok1, Gprc5a

Identifier: MP:0008714
Parent terms: is a increased carcinoma incidence; is a increased lung tumor incidence
Child terms with annotated genes: increased lung non-small cell carcinoma incidence (54)
